# cardiolipin dehydrogenase (NAD+) activity

Organism: Rattus norvegicus
Source: Gene Ontology annotations
Aspect: molecular function
Evidence codes: ISO sequence orthology

Catalysis of the reaction: a cardiolipin + NAD+ = a diphosphatidylglycerone + NADH + H+.

Genes annotated directly (1):
- Hsd17b10 (hydroxysteroid (17-beta) dehydrogenase 10): enables, ISO

Identifier: GO:0160241
Parent terms: is a oxidoreductase activity, acting on the CH-OH group of donors, NAD or NADP as acceptor
